Organism: Danio rerio
Source: Gene Ontology annotations
Aspect: biological process
Further genes annotated only to more specific terms: 2636
Evidence codes: IBA biological aspect of ancestor; IEA electronic annotation

Genes annotated directly (1):
- appl1 (adaptor protein, phosphotyrosine interacting with PH domain and leucine zipper 1): involved in, IBA

Genes annotated directly: involved in, IEA (21):
acvr2aa, acvr2ab, acvr2bb, dlgap1a, dlgap1b, dlgap2a, dlgap2b, dlgap3, dlgap4a, dlgap4b, efna2a, efna2b, efna4, efna5a, efna5b, ghsra, ghsrb, grm6b, mlnr, nos1, rab11fip2

GO term: signaling
The entirety of a process in which information is transmitted within a biological system. This process begins with an active signal and ends when a cellular response has been triggered.
Identifier: GO:0023052
Synonyms: biological signaling; signaling process; signalling
Parent terms: is a regulation of biological process
Child terms with annotated genes: signal transduction (2500); cell-cell signaling (259)
